Organism: Mus musculus
Source: Mouse Genome Informatics, Mammalian Phenotype annotations of single-gene genotypes

Genes whose perturbation gives this phenotype (2):
- Glra1 (glycine receptor, alpha 1 subunit): Glra1<tm1Betz>/Glra1<tm1Betz> PMID:17114051
- Mapk8 (mitogen-activated protein kinase 8): Mapk8<tm1Wag>/Mapk8<tm1Wag> PMID:31450635

Phenotype: increased b-wave amplitude
increase in the size (height or maximum displacement) of the b-wave as measured in the electroretinogram
Identifier: MP:0012146
Parent terms: is a abnormal b-wave amplitude
